Transcription factor: PHOX2A (paired like homeobox 2A)
Species: Homo sapiens
Database: ChEA3 tissue library, fibroblast
Content: genes co-expressed with the factor in samples of this tissue

Co-expressed genes (300):
VDAC1P4 RP11-310N16.1 PTP4A2 YBX1P3 LYPD5 RHOXF2 HNRNPA1P67 TNPO3 RP11-613F7.1 RP11-96C23.11 FAM209B OLA1P3 RPS23P8 SYTL4 ADRA1A RP3-340B19.2 RFXAP ACTL11P LCA5L CDK5RAP1 RP3-455J7.3 LGSN KAT6A JRK FAM161B
TCEAL6 FGF13 EIF1 CAMKMT CTB-47B11.1 RP11-64B16.2 FKBP14 RBMX2P3 MTATP6P27 DNAJB7 SPRYD7 USP9YP4 RPS13P2 RP11-481K16.2 IL12RB1 RP4-654H19.2 DNAJC1 RPL37P2 HOXA3 SPTB CASP16P EMC3-AS1 BDH1 PDE1B AGAP12P
CARNS1 SGTB TVP23C FAAP20 HNRNPA3P4 RP11-124L9.2 RPS7P14 POU6F1 KANK3 RP11-112N23.1 RP11-567M21.3 RIT1 ZNF602P ARPC3P1 A4GALT HMGB1P20 FAM78A FOXP3 LRRC49 TMEM78 CTD-2554C21.2 CRIP2 RP11-90H3.2 RPS27A FAAP24
RP3-406A7.3 GRHL1 AIRIM SHROOM2 RP11-330M2.4 LILRA4 ZSCAN25 RP11-208P4.1 MSI1 CLCN2 ZRANB3 RP11-84O12.2 ACTBP6 RP11-700P18.2 SMIM12 RP11-77H9.1 PLEKHH2 RP11-172F4.2 CSNK1E RPL38P3 CHTOP AC019109.1 RP11-742D12.1 RP11-585K6.2 NACAD
KLHL34 BSND AC096649.1 FFAR2 RP11-311D14.1 CLVS1 PIK3CD RP11-302F12.1 CA5A RPL32P28 MORN3 ZMYND10 KLHL27 ADAMTSL2 SLC35A2 RPL23AP57 POLB GSTM5 TTF2 RP11-848P1.9 GLCCI1 LHFPL5 RNASEH1 ROS1 NUCKS1P1
TMEM156 GATAD1 GPATCH4 TBC1D3I ZNF44 GALNT4 FAM74A4 KLK2 CTD-2272G21.2 RPS18P1 HMGB1P5 FTLP6 AC105339.1 TOP6BL RPL32P33 RP11-425L10.1 CA13 RP11-290O12.1 PPTC7 CIAO3 ABCC6 SMIM5 RP11-552F3.12 AC104306.1 RP11-255I10.1
BAIAP3 TMEM53 PRR13P5 RP5-1097F14.1 BAAT CRADD TCHP RP11-108K3.5 MRPS33 CKS1BP3 LA16C-431H6.6 FAR2P3 RPL7P13 GATC FTLP2 ZFP14 CTD-2319I12.10 RPL23AP91 SMIM14 RPS19P3 RP11-466F5.3 ZNF428 APC2 RP11-65E22.2 WBP11P1
RASAL1 CEACAM8 HMGN1P10 LYZ AKIRIN1 GOLGA8R C8orf48 GREB1 B3GNT5 RP11-159H10.1 RPL12P26 VDAC3 RP11-328L11.1 RAD9A AC092570.3 LDLRAD1 LCN15 TMEM145 NFYC SCRG1 WDR13 FBXO40 DTWD2 COX20 RAC1P5
MAP3K13 GRHPR DUSP22 UBXN2A GPR37L1 RP11-445N18.3 PROM2 AC005154.7 PRAM1 IFT22 TMEM54 RP11-553E24.1 RP11-275I14.2 ACAD8 PTMA RAB13 RP5-828K20.1 RTN4 PPP1R2B ELP2 PPIAP15 HSP90AB2P MTND4P24 UBAP2 RPS20P4
AL022237.3 MTO1 MYOZ3 C12orf76 RPL22P11 UBOX5 LPO RP11-176H8.1 AC004461.4 RILPL1 FRRS1L RPL5P22 OGG1 DNAJB5P1 LTAP1 ATP5MF MRI1 MARCHF9 CTC-559E9.6 DNLZ SNRPG AC000095.12 FBXL18 TUBBP1 DDX6P2
PTMAP5 ATP1B3 RPL36AP21 DUSP28 TMEM236 DIS3L NINL SETDB2 ANP32B SUSD1 CSPG4P12 KLHL20 CEP126 DYNLT4 RP11-15J10.8 SLC26A8 AC110615.1 LINC00933 PPIAP29 FAM221A ZC3H12B GRIN3B HMGN2P46 HSFY1 EEF1DP5
SLC60A1 ZGRF1 SLC36A3 PPP1R37 RPL7P11 RPL5P29 ZNF223 RP11-306I1.1 DUXAP7 RP11-289K10.1 TRMT10A CPAMD8 SRA1 ESYT3 TMT1A SLC52A1 ATP1B4 LRTM2 ZNF589 BAIAP2L1 CENPW SNX31 PRRG1 MAGI2 RP11-200A13.2
